Organism: Homo sapiens
Source: miEAA, miRWalk GO mature

microRNAs (78):
- hsa-miR-4284
- hsa-miR-103a-3p
- hsa-miR-30c-5p
- hsa-miR-92a-3p
- hsa-miR-26b-5p
- hsa-miR-320c
- hsa-miR-222-3p
- hsa-miR-335-5p
- hsa-miR-760
- hsa-miR-608
- hsa-miR-137-3p
- hsa-miR-26a-5p
- hsa-miR-193b-3p
- hsa-miR-484
- hsa-miR-96-5p
- hsa-miR-185-5p
- hsa-miR-195-5p
- hsa-miR-1226-5p
- hsa-miR-23b-3p
- hsa-miR-191-5p
- hsa-miR-21-5p
- hsa-miR-1-3p
- hsa-miR-93-3p
- hsa-miR-19b-3p
- hsa-miR-423-5p
- hsa-miR-145-5p
- hsa-miR-204-5p
- hsa-miR-940
- hsa-miR-29b-3p
- hsa-miR-221-3p
- hsa-miR-216a-5p
- hsa-miR-19a-3p
- hsa-miR-124-3p
- hsa-miR-98-5p
- hsa-miR-330-3p
- hsa-miR-183-5p
- hsa-miR-30b-5p
- hsa-miR-30a-5p
- hsa-miR-1301-3p
- hsa-miR-375-3p
- hsa-miR-18a-3p
- hsa-miR-199a-5p
- hsa-miR-142-3p
- hsa-miR-148b-3p
- hsa-miR-181b-5p
- hsa-miR-10a-5p
- hsa-miR-769-3p
- hsa-miR-205-5p
- hsa-miR-146a-5p
- hsa-let-7a-5p
- hsa-miR-605-5p
- hsa-miR-149-5p
- hsa-miR-155-5p
- hsa-miR-186-5p
- hsa-miR-425-5p
- hsa-miR-744-5p
- hsa-miR-34a-5p
- hsa-miR-27a-3p
- hsa-miR-9-5p
- hsa-miR-16-5p
- hsa-let-7i
- hsa-miR-320a-3p
- hsa-miR-192-5p
- hsa-miR-331-3p
- hsa-miR-296-3p
- hsa-miR-224-5p
- hsa-miR-203a-3p
- hsa-miR-29a-3p
- hsa-let-7i-5p
- hsa-miR-215-5p
- hsa-miR-181a-5p
- hsa-miR-29c-3p
- hsa-miR-615-3p
- hsa-miR-143-3p
- hsa-miR-18a-5p
- hsa-miR-106b-5p
- hsa-miR-769-5p
- hsa-miR-181d-5p

microRNA set: GO0046330 positive regulation of jnk cascade
